# PMC7614775-EMS178742-supplement-Proteomics Table 2.pdf-172-IRF1 IRF1

Organism: Homo sapiens
Source: Enrichr library Rummagene transcription factors
Set type: gene sets mined from supplementary tables of open-access papers
Resource: https://rummagene.com/

Genes (56):
- ABHD14B (abhydrolase domain containing 14B)
- ATRX (ATRX chromatin remodeler)
- BLTP1 (bridge-like lipid transfer protein family member 1)
- BLTP3B (bridge-like lipid transfer protein family member 3B)
- CLASP1 (cytoplasmic linker associated protein 1)
- CLTC (clathrin heavy chain)
- CNOT9 (CCR4-NOT transcription complex subunit 9)
- DMAC2 (distal membrane arm assembly component 2)
- DSTN (destrin, actin depolymerizing factor)
- FUBP3 (far upstream element binding protein 3)
- GALE (UDP-galactose-4-epimerase)
- HK3 (hexokinase 3)
- HSPA4 (heat shock protein family A (Hsp70) member 4)
- ILKAP (ILK associated serine/threonine phosphatase)
- INPPL1 (inositol polyphosphate phosphatase like 1)
- IPO13 (importin 13)
- IQGAP1 (IQ motif containing GTPase activating protein 1)
- LPCAT2 (lysophosphatidylcholine acyltransferase 2)
- MAP3K2 (mitogen-activated protein kinase kinase kinase 2)
- MAP3K20 (mitogen-activated protein kinase kinase kinase 20)
- MAP3K3 (mitogen-activated protein kinase kinase kinase 3)
- MAP4 (microtubule associated protein 4)
- MAPK10 (mitogen-activated protein kinase 10)
- MAPK9 (mitogen-activated protein kinase 9)
- MRPS9 (mitochondrial ribosomal protein S9)
- NDUFA2 (NADH:ubiquinone oxidoreductase subunit A2)
- PITPNA (phosphatidylinositol transfer protein alpha)
- PITPNC1 (phosphatidylinositol transfer protein cytoplasmic 1)
- PLEC (plectin)
- PRKDC (protein kinase, DNA-activated, catalytic subunit)
- PRMT1 (protein arginine methyltransferase 1)
- RANBP2 (RAN binding protein 2)
- RB1CC1 (RB1 inducible coiled-coil 1)
- RNPEPL1 (arginyl aminopeptidase like 1)
- SACM1L (SAC1 like phosphatidylinositide phosphatase)
- SLC6A4 (solute carrier family 6 member 4)
- SND1 (staphylococcal nuclease and tudor domain containing 1)
- SNRNP200 (small nuclear ribonucleoprotein U5 subunit 200)
- SUMO1 (small ubiquitin like modifier 1)
- TACC1 (transforming acidic coiled-coil containing protein 1)
- TASOR (transcription activation suppressor)
- TBCK (TBC1 domain containing kinase)
- TBXAS1 (thromboxane A synthase 1)
- TUBB1 (tubulin beta 1 class VI)
- TYW3 (tRNA-yW synthesizing protein 3 homolog)
- UBR2 (ubiquitin protein ligase E3 component n-recognin 2)
- UQCRC1 (ubiquinol-cytochrome c reductase core protein 1)
- WDR37 (WD repeat domain 37)
- XPO1 (exportin 1)
- XRN2 (5'-3' exoribonuclease 2)
- ZFAND3 (zinc finger AN1-type containing 3)
- ZNG1A (Zn regulated GTPase metalloprotein activator 1A)
- ZNG1B (Zn regulated GTPase metalloprotein activator 1B)
- ZNG1C (Zn regulated GTPase metalloprotein activator 1C)
- ZNG1E (Zn regulated GTPase metalloprotein activator 1E)
- ZNG1F (Zn regulated GTPase metalloprotein activator 1F)

Study: PMC7614775
